IKZF2 (IKAROS family zinc finger 2)
Homo sapiens, ChEA3 tissue library, innate immunity

Content: genes co-expressed with the factor in samples of this tissue

Co-expressed genes (299):
IFNA2, DNAH12, IFNA8, CLECL1, IFNA7, HMGB1P17, IFNA17, SSTR3, IFNWP18, IFNA22P, MS4A12, IFNA14, PDE7A, IFNW1, SCAND3P1, IFNA4, PROB1, TRANK1, WARS1P1, IFNA10, IFNA5, IFNA6, IFNWP9, C2orf78, IFNE,
CLEC2D, IFNWP5, EXOSC9, IFNB1, TMEM267, IFNA21, IFNA13, DOP1A, NR5A2, IFNA11P, SHISA3, MACC1, MBOAT4, TLR7, CLIC5, KRT18P22, IL12A, C21orf91, NT5C3A, GALNT3, OR4D6, IFNLR1, CNGB3, IFNA1, RP11-385J1.3,
BCL2, DUX4L9, IFNA16, PUS10, GLYATL1B, TSPAN13, RP11-44N12.4, PMCH, CERS6, PZP2P, ERICH3, PAIP1, HARS1, E2F3P1, PGBD4P5, ZNF107, OR4D10, HAO1, EXOC2, RAMP2, CBY2, BET1, XRCC5, FYTTD1, PNOC,
WNT10A, RUBCN, TNFSF10, IL18RAP, RNF115, GYS1, NDUFS5P5, HYDIN, OR5A1, RP11-189G24.2, IFNWP19, P2RY10, PALB2, SPAG6, C1GALT1P3, TNFSF4, RTTN, IGLJCOR18, AC018634.9, SUB1, TOX4, JADE3, SAMD9L, RP11-47A17.2, CDR2,
MX1, TMCC3, IFI44L, CTAGE6, AC018755.16, STAMBPL1, IFNWP4, DBF4, IQCB2P, SEC61B, SMU1, CYCSP23, ATP6V1G1P4, RAB29, RP11-717K11.2, NEXN, TASL, IFNNP, SP110, INTS12, SUPT3H, C9orf43, POU3F1, RBM45, ZNF138,
GRSF1, SLC38A5, SPATA24, IFNL2, IFNL1, RP11-320N7.1, ZNF616, USP18, GYPE, HNF1B, AKT2, HMGN1P8, KCNQ5, ARHGEF3, STEEP1, IFNL3, MNAT1, KDM4D, CTBP2P6, LRRC42, DSC1, NUDCD1, RP11-640N20.1, RP11-59H7.1, CTB-2L9.1,
PRDM12, SH2D4A, KIF4CP, TRIM22, RP11-652G5.2, OR52P1, PRSS2, RP11-552J9.1, XTBD1P2, OR4K2, MTCO1P56, RP11-348M3.6, CTD-3093B17.2, RP3-455H14.1, TEX13D, AGGF1P10, RP11-73M18.11, RP11-755J8.1, TNFSF18, RP11-451O13.1, AC013470.8, RP11-363I22.3, IGLV3-12, RP11-804F13.2, RPL17P37,
CTC-505O3.1, IGLV3-1, PIK3CG, SLC25A42, RNF144B, CABP5, RP11-686D22.10, GUCY1A1, PGM5P4, LMNB1, LIN9, RP11-289I10.2, IQCB1, RP11-266L9.3, MRPS31, RP11-140C18.2, BEND3P1, WDR5B, HHIPL1, UBE2A, DSCAML1, KRT18P41, FAM194C, CALCRL, TRIM62,
CCDC102A, XX-FW81066F1.2, USP25, RP11-75L1.2, NOC3L, MTMR8, DUSP11, FOXA1, UBE2D3P2, NMI, BCL6B, BCL2L13, AVEN, RP11-212P7.1, RPL7P51, ENDOD1, RP11-401N16.2, RP11-38C17.1, RP11-175P13.3, DMRTC2, GSX2, NGLY1, CCR7, PROSER2, NRIP1,
PSMA2, EEF1AKMT2, DUSP5, RPL13AP23, PRSS1, STAT1, CD38, EGF, AL356289.1, GLYATL1P4, PCDHGC5, PRAMENP, APOM, ARHGAP42, RP11-727F15.14, SACK1A, SLC6A16, ZNF727, EAF2, ZNF382, CADPS2, RP11-114F3.2, POM121L1P, SRGAP2, MRPS21P9,
CTB-152G17.4, MKX, MIA, HOMER1, NCBP1, B3GNT2, IFI27, EEF1B2P1, ARHGAP11B, SCT, OR52N4, TECPR2, RP11-345J4.6, SHOC2, SMPX, FOXC1, PCDHGB2, IFI16, ADCY10, OAS2, GPR75, KLHL11, KRT42P, KRABD5, MSGN1,
BSPRY, CYP3A7, RP11-98J23.1, IFIT5, DDX20, RP11-192C21.1, UBA52P7, MAST3, ZNF135, DUX4L19, MRGPRX2, TUBAL3, ORMDL3, DNAJC5B, RP4-641G12.3, IFIT2, ZNF680, DNAJB7, TARS2, PRSS55, KCTD19, STPG2, THAP12P7, RP3-472M2.2
